Organism: Caenorhabditis elegans
Source: Gene Ontology annotations
Aspect: biological process
Evidence codes: IBA biological aspect of ancestor

Genes annotated directly (1):
- nabp-1 (GTP_EFTU_D2 domain-containing protein;OB domain-containing protein): involved in, IBA

Further genes annotated to more specific terms (12):
cdk-1 cdt-2 lrr-1 kin-34 Y43D4A.6 mre-11 txt-2 tres-1 chk-1 hpr-17 kin-33 sel-13

GO term: mitotic G2/M transition checkpoint
A cell cycle checkpoint that detects and negatively regulates progression from G2 to M phase as part of a mitotic cell cycle.
Identifier: GO:0044818
Parent terms: is a mitotic cell cycle checkpoint signaling; is a negative regulation of G2/M transition of mitotic cell cycle
Child terms with annotated genes: mitotic G2 DNA damage checkpoint signaling (8); mitotic DNA replication checkpoint signaling (5)
